sarcosine oxidase activity
Schizosaccharomyces pombe, Gene Ontology annotations

Catalysis of the reaction: H2O + O2 + sarcosine = formaldehyde + glycine + H2O2.

Identifier: GO:0008115
Parent terms: is a oxidoreductase activity, acting on the CH-NH group of donors, oxygen as acceptor
Aspect: molecular function
Evidence codes: IDA direct assay

Shown not to apply (1):
- fap1 (L-pipecolate oxidase): enables, IDA PMID:16233628
